LBX1 (ladybird homeobox 1)
Homo sapiens, ChEA3 tissue library, lung

Content: genes co-expressed with the factor in samples of this tissue

Co-expressed genes (300):
TPBGL STRIP1 C14orf180 PYY2 AC092835.2 DDN TPTE2P3 OR4B2P RP11-342A23.1 RP11-265D19.6 RP11-440I14.4 RP13-210D15.9 RP11-986G18.3 PPP1R2P4 AC010642.2 LMAN1L OR7E101P UBE2Q2P11 OR52H2P TUBA1B OR5BT1P FAM86FP AQP2 RP11-727A23.8 OR6U2P
RP11-407P15.1 CHRM1 MED28P8 RP11-690I21.3 ENPP7P7 ENPP7P5 GS1-124K5.8 ALX3 AP005242.1 RP11-145E5.5 LGALS9DP OR5BK1P BCRP1 RP13-210D15.4 FIGNL2 PTP4A1P6 FGF7P2 ESRRAP2 RP11-81A22.5 CCL27 PRIM2 AC131097.4 OR2A42 NIPA2P1 RP11-613H2.1
RP11-672F9.1 MRPS6P2 RP11-1281K21.2 NUP210P3 RP11-551L14.8 CTD-2285G11.1 RP11-481L19.3 DEFB109B CH507-152C13.3 IRF5P1 RP11-477J21.2 RP5-937E21.8 BMS1P21 WASHC2FP GPR79P RP11-113C12.4 HCG22 RP11-182J1.14 MATN1 CTC-312O10.2 LINC02881 FAM238A MYH7 RP11-508N22.9 CLDN34
CYP4A26P INHCAP AC073464.7 RP11-481L19.2 PCBP2 AC055876.1 IFITM4P CCDC196 FXYD6-FXYD2 RHOXF1P1 RP11-586K12.13 BMS1P4 RP11-84A14.6 RP1-172H20.4 OR52V1P AC007272.3 BMS1P3 AC018735.1 CSPG4P5 RP11-402G3.5 KCNQ2 FAM25A MRPL35P3 COX7BP2 SPINK7
OR6E1P OR56A7P RP11-403I13.9 RP11-848G14.2 RP11-403I13.4 CTC-250P20.2 NCAPGP2 RP11-303G3.6 AC005779.2 XX-FW81066F1.2 OR8T1P RP11-15B24.3 BP-2171C21.2 GPAA1P1 PLGLA ZNF512 OR5E1P AC004381.8 RP11-506K19.1 SIGLEC22P TDH ADAM21 OOSP1 BMS1P7 RP11-741G21.1
RP3-511B24.5 RP11-192N10.2 CDRT15 ACSM5P1 SMIM10L2B AGAP13P OR10AB1P SEC22B TSSK2 RP11-645C24.4 MBLAC1 RP11-266K4.1 RP11-231C14.6 RP13-228J13.10 OR5BA1P RPL23AP34 ENHO TRIM26BP OR2A1 AC018804.6 RP11-274B21.13 PLGLB2 AC007283.4 RP11-403P17.5 AC009120.3
RP11-382B18.5 GRIFIN GOLGA8M RP11-100G15.12 RP11-166N6.3 RP11-23J9.7 PFN1P4 YTHDF3 RP11-404P21.9 PCBP2P1 PDZK1P1 RP11-795F19.5 AC007389.1 SPATA20P1 FAM74A3 RP11-1280N14.3 RP11-368M16.7 RNF186 ENPP7P4 RP11-343C2.7 FAM151A HAND2 ENO4 CTD-2562G15.2 KRTAP5-2
HMGN2P15 UGT2B10 HSD3BP5 FOXS1 AC093063.2 RP11-131M6.1 KRT18P60 TSSK1B RP11-157L3.6 RP11-74M13.5 PGBD4P3 HCG27 RP11-141C7.2 CSPG4P13 PDE4DIPP4 SAPCD1 AC023908.1 RP11-369J21.13 AC114737.3 RP11-106M3.2 MBL3P XXBAC-B33L19.15 RP11-343C2.9 BRINP3 IGHE
RP11-686G8.1 DEFB109A CYP2G1P FAM25BP HMGN2P28 LY6L ZNRF2P2 OR2AT1P ZNF705A ACKR5 KRT8P47 HMGN2P38 CTC-527H23.1 AC073135.8 CICP6 RP11-605P22.1 DPYS RP11-644F5.15 CR848007.2 HNRNPA1P62 TMED11P RP11-505K9.4 CYP4F25P REG3G RSU1P3
BPIFB9P VPS11 AC243587.1 HMGN2P5 PFN1P3 RP11-23J9.6 AL450992.6 RP11-123K3.4 AC005041.11 RP11-723O4.3 AC090774.2 GKN3P RP5-1173I20.1 RPS21P4 BPIFA4P CTD-2313N18.7 PFN1P6 PGAM2 CATSPERZ INS-IGF2 LAP3 AL365273.1 AC213203.1 TTC36 PFN1P8
ULK4P3 NBPF1 CADM3 GPR146 CROCCP2 RP11-184J23.2 ULK4P2 PRR13P1 C5orf67 IMPA1P1 RP11-340E6.1 RP11-250H24.2 RBBP4P2 DEFB109D KCNK15 RP11-392E22.5 CDRT15P1 SLC38A3 RP11-179A10.3 TRPC4 RP11-346J10.2 AC092798.2 PGA4 REP15 RP11-244K5.6
ACR HMGB3P20 GLUD1P6 ANKRD62P1 AMD1P1 RP11-301M17.1 HMGN2P35 CLCP1 AC007875.2 RP4-665N4.4 CTD-2649C14.1 RNASE2 ANKRD20A17P MYOT VENTXP6 FAM25EP RP11-98F19.1 AC027682.1 ARMH4 CLEC19A RP11-322E11.6 RP11-346M5.1 RPL23AP51 RPSAP41 FAM91A3P
